Organism: Canis lupus familiaris
Source: Gene Ontology annotations
Aspect: biological process
Evidence codes: IEA electronic annotation

Genes annotated directly (2):
- SLC27A1 (solute carrier family 27 member 1): involved in, IEA
- SLC27A4 (solute carrier family 27 member 4): involved in, IEA

GO term: medium-chain fatty acid transport
The directed movement of a medium-chain fatty acid into, out of or within a cell, or between cells, by means of some agent such as a transporter or pore. A medium-chain fatty acid has an aliphatic tail containing 6 to 12 carbons.
Identifier: GO:0001579
Parent terms: is a fatty acid transport
